Organism: Homo sapiens
Source: Enrichr library Rummagene transcription factors
Set type: gene sets mined from supplementary tables of open-access papers
Resource: https://rummagene.com/

Genes (81):
ADAM11, ADCY8, ADD3, AFAP1L1, AKAP5, ANKRD27, ANO3, ARSB, CADPS2, CDC42EP3, CDC42EP4, CDH12, CDH13, CDH8, CLDN10, COL25A1, CORO7, CRIM1, CRTAC1, DCLK3, DEPTOR, DOCK9, DPYD, EHBP1L1, EPHA5,
ETV1, EXPH5, EXTL1, FAM124A, FHDC1, FMNL1, FRZB, GABRA5, GALNT14, GPC3, GRM3, IL16, ITPR1, JPH1, KIF26B, KIFC3, KLHL14, LINGO2, LMO7, LRIG1, MAP2K6, MB21D2, MPPED2, MTHFD1L, MTUS2,
NEGR1, NELL1, NTM, NTNG1, PAMR1, PCCA, PDE2A, PIP5K1B, PKIB, PKP2, PLCH2, PLCXD2, PLPP3, PTPRD, PTPRK, RAP1GAP2, RCN1, RREB1, S1PR1, SFXN5, SIDT1, SLC2A13, SLC35F4, SLCO1C1, SNTG2,
SPATS2L, SYNPR, TNFRSF21, TRIL, TUT1, WIPF1

Gene set: PMC6938365-pone.0226733.s018.txt--GATA2 GATA2
Study: PMC6938365
